GPR124
Homo sapiens, miEAA, NPInter mature

microRNAs (37):
hsa-miR-330-3p, hsa-miR-9-3p, hsa-miR-194-5p, hsa-miR-299-3p, hsa-miR-338-3p, hsa-miR-431-3p, hsa-miR-320c, hsa-miR-30a-3p, hsa-miR-374c-5p, hsa-miR-520d-3p, hsa-miR-576-3p, hsa-miR-320a-3p, hsa-miR-199a-3p, hsa-miR-30e-3p, hsa-miR-30d-3p, hsa-miR-3065-3p, hsa-miR-524-3p, hsa-miR-655-3p, hsa-miR-199b-3p, hsa-miR-320d, hsa-miR-1256, hsa-miR-30c-1-3p, hsa-miR-654-3p, hsa-miR-22-3p, hsa-miR-7-2-3p,
hsa-miR-30b-3p, hsa-miR-100-3p, hsa-miR-320b, hsa-miR-3190-5p, hsa-miR-124-3p, hsa-miR-3140-3p, hsa-miR-369-3p, hsa-miR-4289, hsa-miR-889-3p, hsa-miR-4263, hsa-miR-1825, hsa-miR-1207-3p
